# regulation of synaptic plasticity

Organism: Xenopus tropicalis
Source: Gene Ontology annotations
Aspect: biological process
Evidence codes: IBA biological aspect of ancestor; ISS sequence or structural similarity

A process that modulates synaptic plasticity, the ability of synapses to change as circumstances require. They may alter function, such as increasing or decreasing their sensitivity, or they may increase or decrease in actual numbers.

Genes annotated directly (1):
- cpeb3 (cytoplasmic polyadenylation element binding protein 3): acts upstream of or within, ISS

Genes annotated directly: involved in, IBA (7):
jph4, sipa1l1, rasgrf1, jph3, plk2, lzts1, eif4ebp2

Further genes annotated to more specific terms (27):
acp4, arc, camk2a, camk2b, camk2d, camk2g, crnkl1, fbxl7, fmr1, frx1l, fxr1, grin2a, grin2b, grin2c, grin2d, mapkapk2, mapkapk5, neurl1, neurl3, nsmf, rgs14, shisa6, shisa8, shisa9, slc24a1,
slc24a2, syap1

Identifier: GO:0048167
Parent terms: is a modulation of chemical synaptic transmission; is a regulation of biological quality
Child terms with annotated genes: regulation of neuronal synaptic plasticity (20); long-term synaptic potentiation (7); long-term synaptic depression (2); regulation of long-term synaptic potentiation (1); regulation of long-term synaptic depression (1)
